# NVP-2

Organism: Homo sapiens
Source: Probes & Drugs

Targets (19):
- AGK (acylglycerol kinase): inhibitor; biochemical pActivity 5.63
- CCNA2 (cyclin A2): cellular pActivity 5.46
- CCNK (cyclin K): cellular pActivity 8.7
- CCNT1 (cyclin T1): biochemical pActivity 8.43
- CDK1 (cyclin dependent kinase 1): biochemical pActivity 6.23
- CDK13 (cyclin dependent kinase 13): inhibitor
- CDK14 (cyclin dependent kinase 14): biochemical pActivity 5.46
- CDK16 (cyclin dependent kinase 16): biochemical pActivity 6.22
- CDK17 (cyclin dependent kinase 17): biochemical pActivity 5.82
- CDK18 (cyclin dependent kinase 18): biochemical pActivity 5.31
- CDK2 (cyclin dependent kinase 2): biochemical pActivity 6.15
- CDK5 (cyclin dependent kinase 5): biochemical pActivity 5.98
- CDK9 (cyclin dependent kinase 9): biochemical pActivity 8.43
- DYRK1A (dual specificity tyrosine phosphorylation regulated kinase 1A): inhibitor
- DYRK1B (dual specificity tyrosine phosphorylation regulated kinase 1B): biochemical pActivity 6.46
- HIPK4 (homeodomain interacting protein kinase 4): inhibitor
- IRAK1 (interleukin 1 receptor associated kinase 1): inhibitor
- TAOK3 (TAO kinase 3): inhibitor
- TP53RK (TP53 regulating kinase): inhibitor; biochemical pActivity 5.67
